WP1 Statin Pathway
Mus musculus, miEAA, miRWalk Pathways mature

microRNAs (16):
mmu-miR-124-3p, mmu-miR-136-5p, mmu-miR-149-5p, mmu-miR-17-5p, mmu-miR-19b-3p, mmu-miR-223-3p, mmu-miR-24-3p, mmu-miR-26a-5p, mmu-miR-301b-3p, mmu-miR-33-5p, mmu-miR-340-5p, mmu-miR-425-5p, mmu-miR-467b-5p, mmu-miR-758-3p, mmu-miR-7b-5p, mmu-miR-9-5p
